# autosomal dominant tubulointerstitial kidney disease 4

Organism: Xenopus laevis
Source: Alliance of Genome Resources disease annotations
Evidence codes: IEA electronic annotation

An autosomal dominant tubulointerstitial kidney disease characterized by early-onset anemia and increased serum uric acid with a bland urinalysis and without proteinuria that has material basis in heterozygous mutation in the renin gene on chromosome 1q32.

Associated genes (1):
- ren.S (renin S homeolog): implicated via orthology, IEA based on REN (Hsa)

Identifier: DOID:0061119
Synonyms: ADTKD4; early-onset hyperuricemia, anemia, and progressive kidney failure; familial juvenile hyperuricemic nephropathy 2; FAMILIAL JUVENILE HYPERURICEMIC NEPHROPATHY TYPE 2; HNFJ2
Parent terms: is a autosomal dominant tubulointerstitial kidney disease; is a kidney failure; is a anemia
